Gene list: gzma
Organism: Homo sapiens
Source: Harmonizome dataset GeneRIF Biological Term Annotations
Set type: biological term
Association: gene-biological term associations from literature-supported statements describing functions of genes
Measurement: association by literature curation
granzyme A (granzyme 1, cytotoxic T-lymphocyte-associated serine esterase 3). Cytolytic T lymphocytes (CTL) and natural killer (NK) cells share the remarkable ability to recognize, bind, and lyse specific target cells. They are thought to protect their host by lysing cells bearing on their surface 'nonself' antigens, usually peptides or proteins resulting from infection by intracellular pathogens. The protein described here is a T cell- and natural killer cell-specific serine protease that may function as a common component necessary for lysis of target cells by cytotoxic T lymphocytes and natural killer cells. [provided by RefSeq, Jul 2008] (NCBI Entrez Gene Database, 3001)

Genes (6):
- BID (BH3 interacting domain death agonist)
- GZMA (granzyme A)
- GZMB (granzyme B)
- GZMK (granzyme K)
- PARP1 (poly(ADP-ribose) polymerase 1)
- XRCC6 (X-ray repair cross complementing 6)
